Organism: Homo sapiens
Source: ScType database
Tissue: Liver

Expressed markers (134):
- A1CF (APOBEC1 complementation factor)
- ABCC3 (ATP binding cassette subfamily C member 3)
- ACADM (acyl-CoA dehydrogenase medium chain)
- ACAT2 (acetyl-CoA acetyltransferase 2)
- ACLY (ATP citrate lyase)
- ACSS2 (acyl-CoA synthetase short chain family member 2)
- AFP (alpha fetoprotein)
- AHR (aryl hydrocarbon receptor)
- AKR1C1 (aldo-keto reductase family 1 member C1)
- ALB (albumin)
- ALDH6A1 (aldehyde dehydrogenase 6 family member A1)
- AMBP (alpha-1-microglobulin/bikunin precursor)
- ANG (angiogenin)
- ANXA13 (annexin A13)
- APOA1 (apolipoprotein A1)
- APOA2 (apolipoprotein A2)
- APOA5 (apolipoprotein A5)
- APOB (apolipoprotein B)
- APOC3 (apolipoprotein C3)
- APOH (apolipoprotein H)
- APOM (apolipoprotein M)
- AQP3 (aquaporin 3 (Gill blood group))
- AQP9 (aquaporin 9)
- AR (androgen receptor)
- ARG1 (arginase 1)
- ASGR1 (asialoglycoprotein receptor 1)
- ASL (argininosuccinate lyase)
- ASS1 (argininosuccinate synthase 1)
- ATIC (5-aminoimidazole-4-carboxamide ribonucleotide formyltransferase/IMP cyclohydrolase)
- ATP7B (ATPase copper transporting beta)
- AZGP1 (alpha-2-glycoprotein 1, zinc-binding)
- BCHE (butyrylcholinesterase)
- BNIP3 (BCL2 interacting protein 3)
- C1orf53 (chromosome 1 open reading frame 53)
- C4B (complement C4B (Chido/Rodgers blood group))
- CD3G (CD3 gamma subunit of T-cell receptor complex)
- CDH1 (cadherin 1)
- CEBPA (CCAAT enhancer binding protein alpha)
- CP (ceruloplasmin)
- CPS1 (carbamoyl-phosphate synthase 1)
- CRP (C-reactive protein)
- CTNNB1 (catenin beta 1)
- CYP1A2 (cytochrome P450 family 1 subfamily A member 2)
- CYP2E1 (cytochrome P450 family 2 subfamily E member 1)
- DEFB1 (defensin beta 1)
- EID2 (EP300 interacting inhibitor of differentiation 2)
- ENTPD5 (ectonucleoside triphosphate diphosphohydrolase 5)
- EPB41L4B (erythrocyte membrane protein band 4.1 like 4B)
- EPPK1 (epiplakin 1)
- FGA (fibrinogen alpha chain)
- FGB (fibrinogen beta chain)
- FGFR4 (fibroblast growth factor receptor 4)
- FGG (fibrinogen gamma chain)
- FGL1 (fibrinogen like 1)
- FOSL1 (FOS like 1, AP-1 transcription factor subunit)
- FOXA1 (forkhead box A1)
- FOXA2 (forkhead box A2)
- FOXA3 (forkhead box A3)
- FST (follistatin)
- G0S2 (G0/G1 switch 2)
- G6PC1 (glucose-6-phosphatase catalytic subunit 1)
- GC (GC vitamin D binding protein)
- GCK (glucokinase)
- GHR (growth hormone receptor)
- GJB2 (gap junction protein beta 2)
- GLS2 (glutaminase 2)
- GLUL (glutamate-ammonia ligase)
- GPAT4 (glycerol-3-phosphate acyltransferase 4)
- GPC3 (glypican 3)
- GRB14 (growth factor receptor bound protein 14)
- GSTA2 (glutathione S-transferase alpha 2)
- HAL (histidine ammonia-lyase)
- HAMP (hepcidin antimicrobial peptide)
- HHEX (hematopoietically expressed homeobox)
- HMGCS1 (3-hydroxy-3-methylglutaryl-CoA synthase 1)
- HNF4A (hepatocyte nuclear factor 4 alpha)
- HSD11B1 (hydroxysteroid 11-beta dehydrogenase 1)
- KIF13B (kinesin family member 13B)
- KRT18 (keratin 18)
- KRT8 (keratin 8)
- LEPR (leptin receptor)
- LIPC (lipase C, hepatic type)
- LRP5 (LDL receptor related protein 5)
- MASP2 (MBL associated serine protease 2)
- MCC (MCC regulator of Wnt signaling pathway)
- MRPS18C (mitochondrial ribosomal protein S18C)
- MSMO1 (methylsterol monooxygenase 1)
- NNT (nicotinamide nucleotide transhydrogenase)
- NOS2 (nitric oxide synthase 2)
- OCIAD1 (OCIA domain containing 1)
- ORM1 (orosomucoid 1)
- OTC (ornithine transcarbamylase)
- PAH (phenylalanine hydroxylase)
- PCK1 (phosphoenolpyruvate carboxykinase 1)
- PHLDA1 (pleckstrin homology like domain family A member 1)
- PLSCR1 (phospholipid scramblase 1)
- PON3 (paraoxonase 3)
- PROX1 (prospero homeobox 1)
- PRRG4 (proline rich and Gla domain 4)
- RCAN1 (regulator of calcineurin 1)
- RHOB (ras homolog family member B)
- RND3 (Rho family GTPase 3)
- RPP25L (ribonuclease P/MRP subunit p25 like)
- SAA4 (serum amyloid A4, constitutive)
- SAMD5 (sterile alpha motif domain containing 5)
- SAT2 (spermidine/spermine N1-acetyltransferase family member 2)
- SCD (stearoyl-CoA desaturase)
- SDC2 (syndecan 2)
- SEC16B (SEC16 homolog B, endoplasmic reticulum export factor)
- SERPINA1 (serpin family A member 1)
- SERPINA6 (serpin family A member 6)
- SERPINH1 (serpin family H member 1)
- SFRP5 (secreted frizzled related protein 5)
- SLBP (stem-loop histone mRNA binding protein)
- SLC10A1 (solute carrier family 10 member 1)
- SLC2A2 (solute carrier family 2 member 2)
- SLPI (secretory leukocyte peptidase inhibitor)
- SPTBN1 (spectrin beta, non-erythrocytic 1)
- SULT1A1 (sulfotransferase family 1A member 1)
- TAT (tyrosine aminotransferase)
- TFR2 (transferrin receptor 2)
- TKFC (triokinase and FMN cyclase)
- TM4SF4 (transmembrane 4 L six family member 4)
- TM4SF5 (transmembrane 4 L six family member 5)
- TM7SF2 (transmembrane 7 superfamily member 2)
- TMEM97 (transmembrane protein 97)
- TP53INP2 (tumor protein p53 inducible nuclear protein 2)
- TTC36 (tetratricopeptide repeat domain 36)
- TTR (transthyretin)
- UCP2 (uncoupling protein 2)
- VDR (vitamin D receptor)
- WT1 (WT1 transcription factor)
- WTAP (WT1 associated protein)
- ZHX2 (zinc fingers and homeoboxes 2)

Cell type: Hepatocytes, Liver
